Organism: Homo sapiens
Source: Enrichr library ARCHS4 TFs Coexp
Set type: genes whose expression correlates most with the named gene across public RNA-seq samples
Resource: http://amp.pharm.mssm.edu/archs4

Genes (299):
AASS ABCB7 ABI1 AC004692.5 AC006028.11 AC013410.1 AC013429.5 AC016712.1 AC092580.1 AC093142.2 AGGF1P1 AGGF1P10 AKR1D1 AL135791.1 AL645728.1 AMD1P4 ANAPC13 ANGPT1 ANKRD20A2P ANKRD20A4P ANKRD36B AOX3P ARSK ATL1 ATP5PDP1
ATP6AP2 ATP8B4 BLTP3B BMS1P4 BNIP1 BTF3L4 C19orf73 C1orf167 C22orf15 C2orf68 C6orf62 CA5BP1 CALM2 CAMKMT CCDC175 CCDC90B CDH9 CENPCP1 CH17-270A2.2 CISD2 CMC1 CNOT7 COPS8 COQ8B COX7B2
CSTL1 CTB-167G5.6 CTC-559E9.6 CTD-2006C1.13 CTD-2285G11.1 CTD-2561J22.1 CXADR CYSLTR2 DDO DDX5 DEMA1 DPY19L2 DPY19L2P1 DPY19L2P4 DRC11 DRC8 EEF1A1P1 EGFEM1P EIF3EP1 EIF4BP7 EMC2 ENY2 EXOSC5 FABP5P3 FGF16
FKBPL FRMD7 FTCDNL1 FTH1P22 GABPB1 GALM GCFC2 GCNT1P1 GDAP1 GET1 GNRHR2P1 GOLPH3L GPATCH3 GPBP1 GUCY1B1 H3-3B HAUS1 HDC HERC2P9 HIBCH HLA-DRB2 HLA-L HNRNPA1P41 HSBP1 HSDL1
HSPA8P15 IDH1 IFIH1 IFT74 INTS9 IQCB1 IZUMO2 KB-1090H4.2 KIAA1586 KLF7P1 KLRC1 KLRF1 KRABD1 KRT17P5 KRT17P7 LAMTOR3 LAMTOR5 LHFPL5 LRIT2 LRRC74BNL LTV1 LYPD5 LYPLA1 MAPK1IP1L MEAF6
MED12L METTL14 METTL17 MORF4L1 MPHOSPH6 MRPL39 MRPL42 MSRB3 MT-CYB NAA15 NDUFAF1 NDUFAF7 NEK3 NEMP2 NHP2P1 NIM1K NOG NPIPA2 NSUN6 NUDT12 OR2W3 OR6K1P P2RX5-TAX1BP3 PAIP2 PCIF1
PCNPP3 PEX3 PGGT1B PMS2P1 PMS2P2 PNISR PNMT PNPLA1 PPA2 PRDX3 PSMC1P2 PSMD12 PSPHP1 RAB18 RARS2 RAVER2 RBM48P1 RBM8A RBMXP1 RHNO1 RHOT1 RNF2 RNFT1P3 RO60 RP1-21O18.3
RP1-313L4.4 RP11-1036F1.1 RP11-134F2.8 RP11-217O12.1 RP11-252I14.1 RP11-268I9.1 RP11-325E14.2 RP11-350E12.5 RP11-40H20.5 RP11-420K14.2 RP11-420K14.3 RP11-420K14.6 RP11-460G11.2 RP11-46H11.2 RP11-476B13.2 RP11-491H9.3 RP11-50E11.2 RP11-571M6.15 RP11-59H7.1 RP11-662B19.1 RP11-708H21.1 RP11-718B12.1 RP11-754I20.3 RP11-762I7.5 RP11-80H18.3
RP11-83M16.3 RP11-85G20.1 RP5-864K19.6 RP5-961K14.2 RPGRIP1L RPL21P109 RPL21P66 RPL23AP34 RPL23AP96 RPL3P2 RPL3P5 RPL7P15 RPL7P33 RPL7P41 RPL7P51 RPL8P2 RPS16P5 RPS4XP15 RPS4XP18 SARNP SC5D SCP2 SDAD1 SEPTIN7 SKA2
SKP1 SLC11A2 SLC25A45 SLC25A6P3 SLC30A10 SLC30A2 SLC33A1 SLC37A3 SMARCE1 SMIM10 SNRPA1 SNRPEP2 SOCS2 SP4 SPAG16 SPART SRP14 SRP9 SSBP2 ST6GAL2 SUMO2P7 SYCE1L SYDE2 TCAIM TDP1
THOC1 THUMPD2 TIMCCP1 TMEM38B TMEM50B TPMTP1 TPTE2P2 TRAPPC6B TRPC2 TSPAN6 UBE2B UBE2N UBE2Q2P1 USP30 VCPKMT VPS35L VSX1 VTA1 WDR12 WDR48 WNT9B YWHAZP7 ZBED11 ZCCHC7 ZNF155
ZNF160 ZNF195 ZNF212 ZNF22 ZNF224 ZNF252P ZNF268 ZNF273 ZNF432 ZNF493 ZNF521 ZNF548 ZNF568 ZNF585A ZNF649 ZNF665 ZNF674 ZNF691 ZNF714 ZNF727 ZNF738 ZNF773 ZNF813 ZSCAN9

Gene list: ZNF223 human tf ARCHS4 coexpression
